Organism: Candida parapsilosis CDC317
Source: Gene Ontology annotations
Aspect: cellular component
Evidence codes: IEA electronic annotation

Genes annotated directly (1):
- CPAR2_407590 (uncharacterized protein): located in, IEA

GO term: cytoplasmic side of mitochondrial outer membrane
The leaflet of the mitochondrial outer membrane that faces the cytoplasm, including any protein embedded in, attached to, or peripherally associated with it.
Identifier: GO:0032473
Synonyms: cytosolic side of mitochondrial outer membrane; external leaflet of mitochondrial outer membrane; external side of mitochondrial outer membrane
Parent terms: is a cytoplasmic side of membrane; part of mitochondrial outer membrane
